Organism: Homo sapiens
Source: Enrichr library DSigDB
Set type: genes related to a drug: targets, kinase assay hits, perturbation signatures and literature links
Resource: http://tanlab.ucdenver.edu/DSigDB/DSigDBv1.0/

Genes (225):
CYP2B6, PHETA1, TFAM, ESR2, IL4, DHDDS, ICAM1, VCAM1, NDUFA5, PNPLA2, BCL2L1, TYR, ACE, POLK, SIRT2, PTGS1, BECN1, PDX1, MMP3, PPARG, MYD88, EPHB2, TDP1, RNASEH2A, HSPA4,
TXN, IL2, WDTC1, PAX3, SELE, SOD1, ATAD5, MAOB, SIRT1, OPTN, MMP2, CDK2, APEX1, AKR1B1, FOXO3, OCLN, GCK, HLP, GPX1, ACKR5, MAP1LC3A, SIRT3, INSR, ATIC, AKT1,
RELA, SENP6, IRS4, AHR, ISYNA1, NPC1, DDR2, MITF, TSC1, SREBF1, NR1I2, ATP1B1, SENP7, PRKCA, EIF4EBP1, VEGFA, NOX4, MMP14, IGFBP1, EREG, GLS, CSPG4, ESR1, PTK2B, ABCC10,
STK33, SLC25A20, MYC, H2AX, HSD17B6, SPARC, CASP3, HIF1A, LDHA, FN1, ERBB2, APP, MMP13, TAOK1, NAMPT, PNPLA3, PLAT, SCARNA5, RUNX2, CDH2, INS, RPS6KB1, GFER, ATF3, NFKB2,
MMP1, CBL, LPL, NFE2L2, CDKN2A, NR5A1, SERPINB2, ABCG2, CDT1, TNFSF10, CXXC1, POLD4, CEACAM1, GYPE, HEBP1, F9, EGFR, IL1B, MIR21, IL6, HTT, IL27, PDE4A, NR0B1, SLC26A1,
BBS9, ATP8A2, HSPA5, RETN, PRDX2, MMP9, CASP9, CHUK, FOXO1, TNF, AR, REXO1L1P, GCG, TAS2R62P, VIM, CASP8, MAPK8, EHMT2, IRF6, SLC2A4, SIRT4, DHFR, XIAP, BDNF-AS, BCL2,
LEP, PCNA, PAPSS1, EDN1, HSPB2, NQO2, PRRT2, HSD17B10, CCL4L2, TCOF1, SMN1, NSG1, AGT, PGP, MTOR, MPO, HPD, CYGB, TNFRSF10B, SMN2, APOBEC3G, UBE2N, DECR1, MAPK3, GLI2,
CBX8, EGF, NR1H4, CEBPZ, LIPE, CYP2C8, HSD11B1, STAT3, TP53, IDE, DIANPH, XDH, IL10, HMOX1, HBB, ROS1, ASPA, MTR, NFE2L1, GINS1, ALB, AURKB, SLC7A1, CD40LG, JAK2,
JUP, TICAM1, ABCC2, RHO, SENP8, BRCA1, CYCS, MAPT, NFKB1, TLR4, TUBE1, SLC2A3, CYP3A4, PTEN, COX8C, PARP2, DAND5, ABCA1, SETD2, ELF3, APRT, ATM, STS, MCL1, SOD2

Gene set: resveratrol BOSS
